nicotinate transport
Sus scrofa, Gene Ontology annotations

The directed movement of a nicotinateacetate into, out of or within a cell, or between cells, by means of some agent such as a transporter or pore.

Identifier: GO:2001142
Parent terms: is a monocarboxylic acid transport; is a nitrogen compound transport
Aspect: biological process
Evidence codes: IEA electronic annotation

Genes annotated directly (2):
- SLC22A13 (solute carrier family 22 member 13): involved in, IEA
- SLC5A8 (solute carrier family 5 member 8): involved in, IEA
